# PMC2718437__F2a

Organism: Homo sapiens
Source: Harmonizome dataset PFOCR Pathway Figure Associations 2023
Set type: pathway

Gene Expression Changes during the Development of Acute Lung Injury Role of Transforming Growth Factor B (Pathway Figure Optical Character Recognition, )

Genes (30):
JAK1, BMP4, INHBA, FOS, FST, SMAD2, SMAD6, JUN, SKI, RUNX2, TGFBR2, SPP1, THBS1, TGFB1, LTBP1, MAPK9, RUNX3, BAMBI, STAT3, SMAD7, SMAD3, MET, CREBBP, SMAD4, SMAD5,
ENG, SMAD9, LEF1, NOG, SMAD1

Study: PMC2718437
Link: https://pfocr.wikipathways.org/figures/PMC2718437__F2a.html
